Disease: ascending colon cancer
Species: Rattus norvegicus
Database: Alliance of Genome Resources disease annotations
Identifier: DOID:218
Synonyms: Ca ascending colon; malignant neoplasm of right colon; malignant tumor of ascending colon
Parent terms: is a colon cancer
Evidence codes: IEA electronic annotation

Associated genes (2):
- Rnf43 (ring finger protein 43): implicated via orthology, IEA based on RNF43 (Hsa)
- Pole (DNA polymerase epsilon, catalytic subunit): implicated via orthology, IEA based on POLE (Hsa)
